Organism: Sus scrofa
Source: Gene Ontology annotations
Aspect: biological process
Evidence codes: IEA electronic annotation

Genes annotated directly (1):
- PDK3 (pyruvate dehydrogenase kinase 3): involved in, IEA

GO term: hypoxia-inducible factor-1alpha signaling pathway
The series of molecular signals mediated by hypoxia-inducible factor (HIF1) in response to lowered oxygen levels (hypoxia). Under hypoxic conditions, the oxygen-sensitive alpha-subunit of hypoxia-inducible factor (HIF)-1 dimerizes with a HIF1-beta subunit (also called ARNT or aryl-hydrocarbon-receptor nuclear translocator), translocates to the nucleus and activates transcription of genes whose products participate in responding to hypoxia.
Identifier: GO:0097411
Synonyms: HIF1alpha pathway; hypoxia-inducible factor signaling; hypoxia-inducible factor-1alpha signalling pathway
Parent terms: is a intracellular signal transduction; part of cellular response to hypoxia
